Organism: Homo sapiens
Source: Harmonizome dataset Kinase Library Serine Threonine Kinome Atlas
Set type: kinase
Association: substrate-kinase associations from high-thorughput phosphoproteomics data
Measurement: protein phosphorylation by PSPA

Genes (100):
UBE2O, HEXIM1, ARHGAP39, PLXDC2, TP53RK, TRIM17, MN1, CTR9, BAHD1, TRPS1, MVD, APTX, ORAI1, ARHGAP11A, KIF27, CAAP1, MCOLN2, CIC, KAT5, MKI67, PPP1R8, PDE3A, PDE3B, SCAF1, SRSF2,
NEO1, CRACR2B, ALKBH5, ARHGAP15, ZNF687, PRPF38B, GPBP1L1, ZNF609, TBC1D30, JADE2, LDB1, TCF20, CCDC120, ESR1, ATR, MPRIP, MAPKAP1, DEPDC5, SMCHD1, DMXL1, FLJ22184, CREBZF, PLCB3, ESR2, CEP170B,
TCOF1, SUPT16H, GPBP1, TP53BP1, GRK7, GPR15, MYBBP1A, EPB41L4A, RARG, ZC3H13, GRIN1, RARA, URI1, ATRX, ANKS1A, EDC3, PYGO2, HNRNPL, ILDR1, CDCA2, TGFB1I1, DSP, CHERP, PHF2, NOP2,
RFX5, PXN, KIF1C, PPIP5K2, GIT2, NOLC1, TOP2A, DDX54, CCNYL1, INTS3, CAMSAP2, RALA, CDC25A, SF1, BRD1, DNAJB14, ATOSB, SRRM2, ALPK3, RAP1B, PIANP, CLK4, PCF11, KANK1, ERC1

Gene list: NDR1
N-myc downstream regulated 1. This gene is a member of the N-myc downregulated gene family which belongs to the alpha/beta hydrolase superfamily. The protein encoded by this gene is a cytoplasmic protein involved in stress responses, hormone responses, cell growth, and differentiation. The encoded protein is necessary for p53-mediated caspase activation and apoptosis. Mutations in this gene are a cause of Charcot-Marie-Tooth disease type 4D, and expression of this gene may be a prognostic indicator for several types of cancer. Alternatively spliced transcript variants encoding multiple isoforms have been observed for this gene. [provided by RefSeq, May 2012] (NCBI Entrez Gene Database, 10397)
